Gene list: TCFCP2L1 18555785 ChIP-Seq MESCs Mouse
Species: Mus musculus
Database: Enrichr library ChEA 2022
Study: PMID:18555785
Set type: target genes near binding peaks of a transcription factor in ChIP experiments
Resource: https://maayanlab.cloud/chea3/

Genes (1486):
A4galt, Aak1, Aasdhppt, Abcb6, Abcc4, Abcf2, Abcg4, Abhd1, Abhd10, Abhd4, Abl1, Ablim2, Acad8, Acadsb, Acot7, Acot8, Acp2, Acp5, Actg1, Actl7a, Actn4, Actr1a, Actr2, Actr3, Acy1,
Adam17, Adam23, Adamts17, Adamts19, Adamtsl4, Adarb1, Adhfe1, Adipor1, Adm, Adnp, Adprhl1, Afap1l1, Afg3l2, Agps, Ahctf1, Ahdc1, Ahnak, Aifm2, Aldoa, Alox12, Alx4, Amn, Amotl2, Anapc10, Anapc11,
Angptl2, Ankrd11, Ankrd13a, Ankrd27, Ankrd9, Anks3, Anln, Anxa8, Ap1g1, Ap1g2, Ap1s1, Ap2a2, Ap3b1, Apba2, Apex1, Aph1b, Aqp3, Arf6, Arfgap3, Arhgap12, Arhgap17, Arhgap29, Arhgap9, Arhgef10, Arhgef12,
Arhgef19, Arhgef9, Arid1a, Arid3a, Arid4a, Arih1, Arl15, Arl4a, Arl6, Arl5b, Armc10, Armcx1, Arpc1a, Arpc2, Arpc4, Arrdc1, Arrdc5, Arv1, Arvcf, As3mt, Aspscr1, Asrgl1, Ate1, Atf1, Atf3,
Atg16l1, Atg4b, Atox1, Atp10d, Atp12a, Atp1a1, Atp1b1, Atp6v0a1, Atp6v0b, Atp6v0d1, Atp6v0d2, Atp6v1a, Atxn2l, Avpr1a, Azin1, B3galt5, B3gnt8, B4galnt4, B4galt1, B4galt4, B4galt5, B4galt7, Bag3, Baiap2l1, Bambi,
Baz2a, Bcam, Bcar1, Bcat1, Bcat2, Bcl6b, Bcl9l, Bcr, Bicd1, Bin1, Bin3, Bmp2k, Bmper, Bmpr2, Bola1, Bola3, Bop1, Brd4, Brdt, Bri3bp, Brpf1, Brwd1, Bscl2, Bspry, Btaf1,
Btf3, Btg1, Btg3, C1ql3, Cabin1, Cabyr, Cacna1g, Cacna1h, Cadps, Calcoco1, Calm1, Camk1, Camk1d, Camk2g, Cand2, Cant1, Canx, Capn1, Capn5, Casp8ap2, Cast, Casz1, Cbr3, Cbx8, Cc2d1a,
Cc2d1b, Ccar1, Ccdc117, Ccdc14, Ccdc15, Ccdc3, Ccdc40, Ccdc68, Ccdc71, Ccdc87, Cchcr1, Ccna1, Ccna2, Ccnc, Ccnd1, Ccnd3, Ccne2, Ccnf, Ccng1, Ccnl1, Ccnl2, Ccnt2, Cct4, Cd151, Cd164,
Cd244a, Cd80, Cdc16, Cdc20, Cdc23, Cdc42ep1, Cdc42ep4, Cdc42ep5, Cdc42se2, Cdca4, Cdca7, Cdk2, Cdk2ap2, Cdkl3, Cdkn1a, Cdkn1b, Cdkn2aip, Cdkn2b, Cdkn2c, Cdkn2d, Cdr2l, Cdrt4, Cds1, Cds2, Cebpg,
Celsr1, Celsr2, Celsr3, Cenpk, Cep55, Cep57, Cept1, Cerkl, Cetn2, Cfl1, Chd9, Chic2, Chpt1, Chrnd, Cish, Cited2, Cklf, Clcn2, Cldn3, Cldn5, Cldn9, Cldnd1, Clec2d, Clic3, Clk4,
Cln8, Clns1a, Clock, Clta, Clybl, Cmtm7, Cnga4, Cnih4, Cnnm1, Cnnm2, Cnot10, Cobl, Cobll1, Cog4, Col2a1, Commd2, Copb1, Cope, Cops4, Cops7a, Cops8, Coq10b, Coro1a, Coro2b, Cox5b,
Cpap, Cpeb1, Cpt1a, Cpt1b, Crabp1, Crat, Crcp, Creb3, Cripto, Crispld1, Crkl, Crot, Cryaa, Cryba2, Csnk1a1, Csrp2, Cst3, Cstf2, Cstf3, Ctbp1, Ctdspl2, Ctnna1, Ctnnal1, Ctnnb1, Ctsd,
Cuedc1, Cul4a, Cuta, Cxadr, Cxxc5, Cyb5b, Cyba, Cyp1b1, Cyp24a1, Cyp26a1, Cyp2s1, Cyp39a1, Daam1, Dab1, Dab2, Dab2ip, Dact3, Dad1, Dag1, Dbr1, Dcp1a, Dctn4, Dcun1d3, Dcun1d4, Ddah1,
Ddb2, Ddit4l, Ddx42, Ddx49, Ddx5, Deaf1, Degs2, Dennd1a, Depdc1b, Depdc7, Derl2, Derl3, Dgat2, Dguok, Dhcr7, Dicer1, Dimt1, Dixdc1, Dap3, Dlgap4, Dll1, Dnaja1, Dnaja3, Dnajb11, Dnajb13,
Dnajb6, Dnajb8, Dnajc1, Dnajc10, Dnajc16, Dnajc5, Dnm1l, Dnpep, Dnttip2, Doc2b, Dock1, Dock8, Dok5, Dph3, Dpm1, Dpysl2, Drap1, Dstn, Dtx2, Dusp10, Dusp18, Dusp6, Dut, Dvl3, Dynlrb2,
E2f1, E2f6, E2f7, Ebag9, Ect2, Edf1, Eef1d, Eef2, Efhd2, Egr4, Eif2a, Eif2d, Eif4e1b, Eif5a, Elf3, Ell3, Elmo3, Elmod2, Elovl7, Emb, Emd, Emid1, Eml4, Endod1, Eno1,
Enoph1, Entpd5, Eny2, Ep400, Ephb3, Epm2aip1, Eps15, Ercc8, Etfdh, Etnk2, Exoc2, Ext1, Fa2h, Fabp3, Faf1, Fanca, Fank1, Fbln1, Fbxl13, Fbxl14, Fbxl15, Fbxl3, Fbxl4, Fbxl5, Fbxo15,
Fbxo27, Fbxo36, Fbxo6, Fcf1, Fcgr2b, Fcgrt, Fcho2, Fech, Fetub, Fgf17, Fgg, Fignl1, Fkbp1b, Fkbp3, Fkbp4, Fkrp, Fmnl3, Fmr1, Fndc3a, Foxj3, Foxp2, Foxp4, Ftsj3, Fubp1, FUT10,
Fut4, Fut8, Fut9, Fxn, Fxyd4, Fxyd5, Fyttd1, Fzd6, Gaa, Gabarapl1, Gabpb1, Gabrp, Gad2, Gadd45a, Gadd45g, Gal3st4, Galk2, Galnt13, Galnt14, Gamt, Gas1, Gas2l1, Gatad2a, Gca, Gcnt2,
Gdpd5, Gfpt1, Gfra3, Gfra4, Gga1, Ggta1, Ghdc, Gja1, Gjb3, Gli2, Gls, Glud1, Gmcl1, Gmfg, Gnai2, Gnb1l, Gnb2, Gnpda1, Golga1, Gpatch1, Gpbp1, Gpc6, Gphn, Gpr107, Gpr12,
Gpr137, Gpr146, Gprc5a, Gpt2, Gpx1, Grb14, Gria4, Grn, Gsc, Gstm2, Gstz1, Gtf2a1, Gtf2i, Gtf3c3, Gtf3c5, Gtpbp8, Gtse1, Guca2a, Guf1, Guk1, Gulp1, Gzf1, H6pd, Haao, Habp4,
Hadha, Hagh, Haghl, Hand1, Has3, Hccs, Hck, Hdac3, Hdac6, Hdgf, Heatr5b, Hectd3, Hecw2, Herpud2, Hes3, Hes6, Hexb, Hhex, Hibch, Hif1a, Hif3a, Higd1a, Hint3, Hip1, Hira,
Hivep1, Hivep2, Hltf, Hmga1, Hmgb2, Hook2, Hook3, Hoxc12, Hoxd1, Hoxd9, Hpdl, Hps1, Hps6, Hs2st1, Hs6st1, Hsd17b11, Hsf1, Hsh2d, Hsp90b1, Hspa14, Hspa1l, Hspa5, Hspa8, Hspb1, Hspb8,
Hspbap1, Hspd1, Hspe1, Htr1b, Htr2c, Htra1, Htra4, Iah1, Ica1, Ica1l, Icmt, Idh3a, Idua, Ifitm3, Ifnar1, Igfals, Igfbp2, Igfbp5, Igsf9, Il10ra, Il17rb, Il17rc, Il17rd, Ilk, Impa2,
Impdh2, Ing3, Insl3, Rif1, Insm2, Ints10, Ints3, Ints6, Invs, Ipmk, Irak1bp1, Irf1, Irx1, Isoc1, Itfg1, Itga11, Itga5, Itgav, Itgb5, Itm2b, Itpka, Ivd, Ivns1abp, Iws1, Jak3,
Katnb1, Kcnab2, Kcnb1, Kcnc2, Kcnc4, Kcnip3, Kcnj4, Kcnj8, Kcnk4, Kcnma1, Kcnt2, Kctd12, Kctd19, Kctd4, Kctd9, Khdrbs3, Kif1b, Kif21a, Kif3c, Kif5c, Kifc2, Kin, Kirrel2, Kit, Klf13,
Klf8, Klhl2, Klhl25, Klhl34, Klhl4, Klk9, Kpnb1, Krabd3, Krcc1, Krt222, Krt23, Krtap5-5, Lactb2, Lama5, Laptm5, Lars2, Lbr, Lck, Ldhal6b, Ldlr, Ldlrad3, Lemd3, Leng8, Leo1, Leprot,
Lgr6, Lhb, Lif, Limk1, Lims1, Lin9, Liph, Litaf, Llgl1, Lmbr1l, Lnpep, Lnx2, Lonrf1, Loxl2, Lrch1, Lrfn2, Lrp12, Lrp2, Lrrc42, Lrrc45, Lrrc61, Lrrc8a, Lrrc8b, Lrrc8d, Lrrfip1,
Lsm11, Lsm2, Ltc4s, Ly75, Ly96, Lyn, Lyrm1, Mad2l1, Mad2l1bp, Mael, Maf1, Mafg, Mafk, Maml1, Man1b1, Map1lc3b, Map2k2, Map2k3, Map2k7, Map3k1, Map3k10, Map3k12, Map3k5, Map3k9, Map4k2,
Mapk14, Mapk4, Mapk6, Mapk9, Mapkapk5, Mapre3, Mark3, Mark4, Mat2b, Mbd3, Mbd4, Mcam, Mcf2, Mcm3ap, Mcm4, Mcoln1, Mdm2, Me2, Med12, Med19, Mfsd1, Mfsd11, Mgst3, Mib2, Mical2,
Mid1, Mid1ip1, Mif, Mip, Mipep, Mkks, Mkrn1, Mlh1, Mlph, Mmaa, Mmd2, Mmp11, Mme, Mnd1, Mnt, Mobp, Mgat2, Mon1a, Mon1b, Mon2, Morc3, Mov10, Mpg, Mpnd, Mpv17l,
Mrpl17, Mrpl18, Mrps16, Mrps24, Mrps31, Mrps35, Mrto4, Msh5, Msh6, Msln, Psap, Mtch2, Mthfd1, Mtif2, Mtmr12, Mxd3, Mxd4, Myb, Mybbp1a, Myh9, Myo1c, Myo1e, Myo5a, Myo9b, Nap1l5, Napsa,
Narf, Nav1, Ndrg1, Ndufs7, Nedd4l, Nefl, Neil2, Nek8, Nf2, Nfkbiz, Nfx1, Ngrn, Nherf1, Nip7, Nkd2, Nktr, Nkx3-1, Nlrp10, Nlrp14, Nme3, Nmral1, Nmt2, Nod2, Nosip, Notch1,
Npas1, Npffr2, Nphp4, Npr2, Nqo2, Nr1d2, Nrarp, Nrbf2, Nrtn, Nsdhl, Nsg2, Nsun6, Nsun7, Nt5dc1, Ntf3, Nub1, Nubp1, Nubp2, Nucb2, Nudcd1, Nudcd3, Nudt16, Nudt2, Nudt6, Nuf2,
Nufip1, Nup107, Nup210, Nup214, Nup50, Nup54, Nutf2, Nwd1, Nxf1, Nxph1, Oaf, Odf2, Olig2, Oma1, Onecut3, Oplah, Id3, Osbpl1a, Ostf1, Otos, Otud4, Oxgr1, Oxr1, Pabpc1, Pabpc4,
Pak4, Pank1, Panx1, Paqr6, Pard6b, Parn, Parp12, Pars2, Pax9, Paxip1, Pbx4, Pccb, Pcdh1, Pcdhga6, Pcdhga9, Pcf11, Pcid2, Pcmtd1, Pcolce, Pdcd10, Pdcd2, Pdcl3, Pde5a, Pde8a, Pdgfc,
Pdhb, Pdhx, Pdia4, Pdik1l, Pdk1, Pdk3, Pdlim5, Pdss1, Pdxk, Pdzd11, Pdzk1ip1, Peg3, Peli1, Pes1, Pex11b, Pgm3, Pgrmc1, Phactr4, Phf1, Phf6, Phf8, Phkb, Phospho2, Pigl, Pigx,
Pih1d2, Pik3r3, Pip5k1b, Pitx2, Pkdrej, Pla2g2c, Plcb1, Plcxd1, Plekha2, Plekha3, Plekhf2, Plekhg3, Plekhg5, Plxna1, Pmaip1, Pmpca, Pno1, Pnpla2, Poli, Polr2e, Polr2h, Polr2i, Polr3d, Polr3gl, Pon1,
Pon3, Pop7, Popdc1, Pou4f1, Pou4f3, Pou5f1, Ppa1, Ppard, Ppfibp1, Ppfibp2, Pphln1, Ppm1d, Ppm1h, Ppm1k, Ppp1cb, Ppp1cc, Ppp1r13b, Ppp1r14d, Ppp1r3c, Ppp1r7, Ppp1r9b, Ppp2cb, Ppp2r2a, Ppp2r5c, Ppwd1,
Praf2, Prepl, Prkab1, Prkch, Pkd2, Prkg1, Prkg2, Prkrip1, Prmt2, Pros1, Prpf3, Prpf6, Prps1, Prr14, Prr3, Prrc1, Prrg2, Prrt3, Prss27, Prtg, Psd, Psmb2, Psmb6, Psmd12, Psmd8,
Psme2, Psme4, Ptdss1, Ptdss2, Ptger3, Ptma, Ptms, Ptp4a1, Ptpn20, Ptpn23, Ptpn4, Pttg1, Pxk, Pycr2, Pygo2, Qrich1, Rab11fip4, Rab15, Rab17, Rab21, Rab25, Rab3a, Rab40b, Rab4a, Rab5a,
Rab5c, Rabep2, Rabl3, Racgap1, Rad51ap1, Rad52, Ralb, Ralbp1, Raly, Ramp3, Ran, Ranbp3l, Rap1gds1, Rap2a, Rapgef3, Rasa2, Rasal2, Rasd1, Rasgef1b, Rasgrp3, Rassf7, Rb1cc1, Rbbp7, Rbbp8, Rbm14,
Rbm18, Rbm24, Rbm26, Rbm4, Rbm6, Rbmx, Rbpjl, Rbpms, Rbpms2, Rcn1, Rcl1, Rcor3, Rdm1, Recql4, Reep4, Renbp, Rev1, Rfng, Rgs2, Rgs9bp, Rhbdd3, Rhbdf1, Rheb, Rhobtb3, Rhoc,
Rhpn2, Ric3, Rin1, Ring1, Rln1, Rmnd5b, Rnase4, Rnaseh2b, Rnf10, Rnf11, Rnf121, Rnf125, Rnf13, Rnf167, Rnf185, Rnf31, Rnf40, Rnf5, Rnh1, Rnps1, Rogdi, Rph3a, Rpl10a, Rpl15, Rpl22,
Rpl35, Rpl36al, Rpl7a, Rplp2, Rps11, Rps12, Rps15a, Rps16, Rps19, Rps27, Rps6ka1, Rptn, Rrm1, Rrm2, Rrm2b, Rrn3, Rrp15, Rspry1, Rtn1, Rwdd1, Rybp, Ryr2, Sall3, Samd10, Samd14,
Samd4b, Sap30l, Sars2, Sart1, Sbk1, Sbno2, Scamp1, Scamp3, Scarb1, Sccpdh, Schip1, Scnn1a, Scyl3, Sdc4, Sec11a, Sec14l1, Sec24b, Sema4b, Sema5a, Sema5b, Sema6c, Sephs2, Serpine1, Sertad3, Sesn1,
Sesn2, Setdb2, Aig1, Sfn, Sfrp2, Sfxn4, Sgcb, Sgcd, Sgpp1, Sgta, Sgtb, Sh3bgrl3, Sh3bp5l, Sh3pxd2a, Shc1, Shc4, She, Shkbp1, Shroom2, Sil1, Sipa1, Sipa1l2, Sirt3, Six1, Six4,
Skil, Slc12a4, Slc12a9, Slc15a1, Slc16a13, Slc16a9, Slc18a1, Slc19a1, Slc1a5, Slc20a1, Slc25a10, Slc25a24, Slc25a27, Slc25a28, Slc25a30, Slc25a33, Slc25a36, Slc25a39, Slc25a4, Slc25a5, Slc26a11, Slc26a6, Slc27a1, Slc2a6, Slc30a10,
Slc35a2, Slc35c1, Slc35f3, Slc35h1, Slc39a11, Slc39a4, Slc43a2, Slc43a3, Slc4a4, Slc4a7, Slc4a9, Slc5a5, Slc5a6, Slc6a3, Slco4a1, Slco4c1, Slmap, Smad7, Smarca4, Smc6, Smg5, Smpd1, Smpd4, Smpdl3b, Smtnl1,
Snapc3, Sncb, Sned1, Snn, Snrpa, Snrpb, Sntb2, Snx1, Snx11, Snx14, Snx15, Snx17, Snx21, Socs1, Socs2, Socs3, Socs5, Son, Sorbs1, Sorbs3, Sos1, Sox12, Sp4, Spa17, Spag6,
Spag7, Spag8, Spata2l, Spata3, Spats1, Specc1, Spef1, Spg7, Spin1, Spint1, Spn, Sppl3, Spred2, Spry2, Spsb3, Add1, Srrm1, Srxn1, Ss18, Ss18l1, Ssh1, Sstr2, St13, St14, St6gal2,
Stam, Stard4, Stard6, Stat2, Stil, Stim1, Stip1, Stk10, Stk35, Stk38l, Stra8, Stt3b, Stx12, Stx1a, Stx8, Stxbp4, Suds3, Susd4, Syf2, Syn3, Syt1, Syt2, Syt7, Sytl2, Taf15,
Taf3, Taf5l, Taf9, Tagln3, Taldo1, Tap1, Tardbp, Tbc1d10a, Tbc1d23, Tbc1d7, Tbc1d9b, Tbrg1, Tbx15, Tbx20, Tcea1, Tdp1, Tdrd3, Tead3, Tef, Tex10, Tex2, Tex22, Tex261, Tff2, Thop1,
Thumpd1, Thyn1, Tial1, Ticam2, Tigd3, Timm50, Tmbim1, Tmc6, Tmed10, Tmed9, Tmem102, Tmem106a, Tmem117, Tmem119, Tmem138, Tmem141, Tmem154, Tmem161b, Tmem171, Tmem176b, Tmem38b, Tmem40, Tmem41b, Tmem43, Tmem47,
Tmem50a, Tmem50b, Tmem80, Tmem87a, Tmie, Tmpo, Tmtc3, Tmub1, Tnfrsf19, Tnip1, Tnnt1, Tnrc6a, Tob2, Tollip, Tomm7, Top1, Top3b, Topors, Tor1a, Tox3, Tpmt, Tpt1, Trap1, Trim13, Trim26,
Trim3, Trim32, Trim41, Trim59, Trip12, Trip13, Trpc1, Trpm4, Tsn, Tsnaxip1, Tspan13, Tspan14, Tspan33, Tssc4, Ttc12, Ttc13, Ttc21b, Ttc5, Ttyh3, Tuba1c, Tubg1, Txndc11, Uaca, Ubc, Ube2d2a,
Ube2d3, Ube2f, Ube2l3, Ube2m, Ube2v1, Ube3b, Ubl5, Ubp1, Ubqln1, Ubqln4, Ubr1, Ubtd1, Ubtf, Uevld, Ugcg, Ugdh, Unc119, Unc50, Uqcrh, Uqcrq, Usp1, Usp22, Usp3, Usp38, Usp43,
Usp8, Uspl1, Vapa, Vapb, Vars2, Vdac3, Vdr, Vgf, Vgll4, Vsx1, Wbp2, Wdr53, Wdr75, Wee1, Wfdc2, Wif1, Wrnip1, Wwox, Wwtr1, Xpnpep1, Xpnpep3, Xpo1, Xpo6, Xrcc5, Yaf2,
Yars2, Ybx2, Yeats4, Yipf6, Ypel3, Ywhae, Ywhag, Ywhah, Ywhaq, Zbed4, Zbtb37, Zbtb40, Zbtb7c, Zc3h12a, Zc3hav1l, Zcchc3, Zcchc9, Zdhhc2, Zfp28, Zfp37, Zfp42, Zfp57, Zfp64, Zfpl1, Zfpm1,
Zfyve16, Zfyve19, Zmym2, Zmynd19, Znrf1, Znrf3, Zpbp2, Zrsr2, Zw10, Zxdc
